Organism: Homo sapiens
Source: miEAA, GO Annotations indirect mature

microRNAs (22):
- hsa-miR-3198
- hsa-miR-3663-3p
- hsa-miR-1289
- hsa-miR-135b-5p
- hsa-miR-924
- hsa-miR-3158-5p
- hsa-miR-431-5p
- hsa-miR-6869-5p
- hsa-miR-6722-5p
- hsa-miR-3135b
- hsa-miR-627-3p
- hsa-miR-3202
- hsa-miR-4740-3p
- hsa-miR-3179
- hsa-miR-4309
- hsa-miR-5196-5p
- hsa-miR-4294
- hsa-miR-135a-5p
- hsa-miR-181d-3p
- hsa-miR-4747-5p
- hsa-miR-1305
- hsa-miR-558

microRNA set: regulation of intestinal cholesterol absorption (GO:0030300)
